Organism: Mus musculus
Source: Enrichr library ESCAPE
Set type: gene sets from embryonic stem cell studies: binding targets, perturbation responses, interactions and screen hits
Resource: http://www.maayanlab.net/ESCAPE/

Genes (2107):
1700010I14Rik, 1700065D16Rik, 2410137M14Rik, 2510009E07Rik, 40243, 40422, 40428, 40431, 6030443O07RIK, 6430706D22Rik, 9130023F12RIK, 9630041N07RIK, A430090L17Rik, A730036I17Rik, A730055C05RIK, Aaas, Aars2, AB041550, Abcb1b, Abcc4, Abcd4, Abcg2, Abhd11, Abl1, Abl2,
Acap1, Acbd4, Accs, Ackr3, Ackr4, Acot1, Acot7, Acot9, Acox1, Acp6, Acsbg1, Acsl3, Acsl6, Acss1, Actc1, Actn1, Actr3b, Actrt2, Actrt3, Adam19, Adam23, Adamts6, Adap1, Adat2, Adcy5,
Add2, Adgrb2, Adgrv1, Adi1, Adipor2, Adnp, Adrb3, Aebp1, Aebp2, AF397014, Agbl5, Ager, Ago1, Ago2, Agpat5, Agtpbp1, Agtrap, Ahcy, AI316787, AI450540, AI481105, AI597468, AI847670, Aire, AK122525,
Akap1, Akap12, Akap19, Akt1, Aktip, Aldh3a2, Aldh9a1, Alg13, Alg8, Allc, Aloxe3, Alpl, Ambra1, Amdhd2, Amer1, Amer3, Amfr, Ank2, Ank3, Ankle2, Ankrd40, Ankrd46, Ankrd52, Ankrd6, Ano4,
Ano6, Anp32a, Anxa6, Aoc2, Aoc3, Ap4b1, Hap1, Apoa2, Apobec1, Arf6, Arhgap17, Arhgap21, Arhgap28, Arhgap5, Arhgef10, Arhgef19, Arid1a, Arid5b, Ark2n, Armc10, Armc12, Armcx1, Arnt, Arsa, Asb4,
Asb9, Ascl2, Asf1a, Asic4, Asic5, Asns, Astn1, Asxl1, Tat, Atcay, Atf3, Atf7ip, Atg10, Atg101, Atosb, Atp10d, Atp1b2, Atp2a3, Atp6v0a4, Atp6v1d, Atp6v1f, Atp8a1, Atpaf2, Atrn, Atxn2,
Atxn7l1, Atxn7l2, Atxn7l3, AU016693, AU022252, AU023871, AU024582, Aurkb, AW146242, AW547186, AW822216, Axin2, B3gnt4, B3gnt7, Bach1, Baiap2l2, Bard1, BC003266, BC004728, BC006779, BC011248, BC013481, BC016495, BC018601, BC019537,
BC019561, BC020002, BC020077, BC022593, BC023744, BC024479, BC025076, BC025462, BC026585, BC027127, BC027231, BC029169, BC030867, BC031441, BC034507, BC034664, BC035537, BC036313, BC038479, BC038822, BC042698, BC043301, BC046331, BC046404, BC048507,
BC049806, BC052883, BC055324, BC057022, BC057371, BC065112, Bcar3, Bcat1, Bcl11a, Bcl11b, Bcl2, Bcl2l11, Bcl6, Bdnf, Bdp1, Bend5, Bhlha15, Blcap, Bmal1, Bmi1, Bmp4, Bmpr1b, Bmpr2, Bnip1, Bola3,
Boll, Bphl, Bpifc, Brca1, Brinp2, Brinp3, Brwd1, Btf3l4, Btn2a2, Bub1, C1galt1, C1qa, C1qtnf9, C79267, Cacna1d, Cacna2d1, Cacnb4, Cadm2, Cadm3, Cadps2, Calca, Calm1, Camk1d, Camk2b, Camk2g,
Camk2n1, Camkmt, Camkv, Canx, Capza2, Capzb, Card10, Card19, Casc3, Casp3, Casp7, Casq1, Casq2, Cast, Castor2, Casz1, Cbll1, Cbr3, Cbx1, Cbx7, Cbx8, Cby1, Cc2d1b, Ccdc127, Ccdc158,
Ccdc160, Ccdc187, Ccdc202, Ccdc28b, Ccdc30, Ccdc47, Ccdc88c, Cchcr1, Ccn1, Ccn2, Ccn4, Ccna2, Ccnc, Ccni, Ccp110, Cd109, Cd164, Cd180, Cd200r1, Cd24a, Cd38, Cdc123, Cdc14b, Cdc42ep3, Cdc42se1,
Cdca2, Cdca4, Cdca5, Cdca7, Cdh1, Cdh6, Cdh7, Cdk12, Cdk19, Cdk3, Cdk5r1, Cdk5r2, Cdkl3, Cdkn2a, Cdsn, Cdx1, Cdx2, Cdx4, Cdyl, Cenpl, Cep112, Cep135, Cep295, Cep41, Cep95,
Cert1, Cfap95, Cfh, Cfp, Cga, Cggbp1, Chaf1a, Chchd1, Chchd10, Chd2, Chd7, Chmp5, Chn2, Chpf, Chrna4, Chrna5, Chst10, Cidea, Cimip3, Cipc, Cisd3, Cited2, Cited4, Ckmt2, Clasp1,
Cldn14, Cldn3, Cldn4, Cldn7, Clec12a, Clip3, Clpsl2, Cltc, Cluh, Cmklr2, Cnga1, Cnga3, Cnn2, Cnn3, Cnnm3, Cnot10, Cnot11, Cnot12, Cnot2, Cnot9, Cnr1, Cnst, Cntn2, Coa7, Col25a1,
Col4a5, Col4a6, Col8a2, Commd3, Cops3, Coq10a, Coq2, Coq3, Coq5, Cox10, Cox11, Coxfa4l2, Cped1, Cpne5, Cpsf4l, Creb3, Crip2, Cripto, Crispld1, Crls1, Crmp1, Crocc, Crtap, Crtc2, Cryba2,
Cryzl1, Csnk1e, Cspp1, Csrnp1, Csrnp3, Cst3, Cstad, Cstf3, Gip, Ctdsp2, Ctnna2, Cttnbp2, Cul2, Cux1, Cxcl14, Cxcl3, Cxcr4, Cxxc1, Cxxc4, Cxxc5, Cyb5r1, Cyp4f13, Cysltr1, D1Pas1, D330037H05RIK,
D630039A03Rik, Dab1, Dab2ip, Dact1, Dag1, Dalrd3, Dars2, Dbf4, Dclre1b, Dclre1c, Dctn2, Dcun1d3, Ddah1, Ddb2, Ddc, Ddit4, Ddit4l, Ddx39b, Ddx42, Ddx5, Dedd, Defb1, Dennd11, Dennd2c, Deptor,
Det1, Dffb, Dgkb, Dgke, Dgkg, Dgkq, Dgkz, Dhfr, Dhrs3, Dhx32, Dhx35, Dhx40, Dhx8, Diaph1, Dido1, Dis3, Dkk1, Dlg1, Dlgap1, Dlgap3, Dlk2, Dll1, Dll4, Dlst, Dlx6,
Dmc1, Dmtn, Dmxl1, Dnah8, Dnai1, Dnajb5, Dnajc14, Dnajc3, Dnajc6, Dnmt3a, Dnmt3b, Dnmt3l, Dock5, Dpf3, Dpp6, Dppa2, Dppa3, Dppa4, Dppa5a, Dpyd, Dpys, Dpysl2, Dpysl5, Drc8, Dst,
Duox1, Duoxa1, Dusp1, Dusp10, Dusp12, Dusp14, Dusp3, Dusp6, Dvl2, Dync1i2, Dync1li1, Dync2i1, Dynlt5, Dyrk3, Dysf, Dzip1, E030025P04Rik, E2f2, E2f3, Ebf1, Ebi3, Ecel1, Echdc2, Eci2, Edil3,
Edn2, Eef1b2, Eef2k, Eeig1, Efna5, Egln3, Egr2, Ehf, Eif2b4, Eif2s1, Eif4a2, Eif5a, Elavl2, Elavl4, Ell, Ell2, Elmo1, Eloc, Elovl6, Emb, En2, Enah, Enc1, Eno1, Eno3,
Eno4, Enpp2, Enpp3, Entpd1, Eomes, Ep400, Hlf, Epb41, Epb41l1, Epb41l3, Epc1, Epc2, Epha1, Epha2, Epha3, Epha4, Epha7, Ephb4, Ephx2, Epn2, Eras, Erbb4, Esrp1, Etv1, Etv4,
Etv5, Evc2, Evx1, Ewsr1, Exo1, Ext1, Eya1, Ezh2, Faap20, Fabp1, Fabp3, Fah, Fam107b, Fam110d, Fam131a, Fam162a, Fam181b, Fam219a, Fam229a, Fam25a, Fam3c, Fam53a, Fam91a1, Fam98a, Fam98b,
Fars2, Fasn, Fat3, Fblim1, Fbln5, Fbxl13, Fbxo15, Fbxo40, Fbxo7, Fem1b, Fev, Fezf2, Fgd1, Fgd4, Fgd5, Fgf12, Fgf9, Fgfbp1, Fgfr2, Fggy, Fh1, Fhit, Fhl1, Fhl4, Fignl1,
Fjx1, Flcn, Flot1, Flrt3, Flt1, Flvcr1, Fmn1, Fmnl2, Fn1, Fndc3a, Fndc8, Folh1, Fos, Foxa1, Foxd2, Foxd3, Foxd4, Foxe3, Foxh1, Foxo3, Foxp1, Foxred2, Frat2, Frmd4a, Frmd6,
Frs2, Fryl, Fscn1, Fsip2l, Fst, Fstl1, Ftdc1, Ftl1, Ftl2-ps, Ftsj3, Fubp3, Fundc1, FUT10, Fut9, Fzd1, Fzd10, Fzd2, Fzd7, Fzd8, G2e3, G6pc2, Gabarap, Gabpb1, Gabpb2, Gabra1,
Gabrg1, Gabrp, Gad2, Gadd45g, Galnt1, Galnt16, Galr2, Gas1, Gas7, Gbf1, Gbp2b, Gbp5, Gbx2, Gclm, Gcnt2, Rgs16, Gdf3, Gdi2, Gdpd1, Gemin7, Gen1, Gid4, Gid8, Gigyf2, Gimap1,
Gimap4, Gimap5, Gimap9, Gja1, Gjb2, Gjb3, Gjb5, Gjc1, Gkap1, Gli1, Glra2, Glrx2, Glud1, Glul, Gm525, Gm527, Gm5464, Gm867, Gmnc, Gna13, Gna14, Gnat1, Gng13, Gngt2, Gnpnat1,
Golph3, Gpa33, Gpbp1l1, Gpc4, Gpc6, Gpd2, Gpr142, Gpr19, Gprc5b, Gpx4, Gramd1a, Gramd1b, Gramd2b, Grap2, Gria3, Gria4, Grid2, Grik3, Grik4, Grip1, Grm4, Grm8, Grsf1, Gsc, Gse1,
Gssos1, Gsta4, Gsx1, Gsx2, Gtf2b, Gtf3a, Gtf3c3, Gtpbp1, Guca2a, Gzf1, H1f1, H1f3, H1f5, H2ac11, H2ac22, H2ax, H2bc15, H2bc22, H2bc3, H2bc6, H2bc7, H3c1, H3c11, H4c1, H4c11,
H4c12, H4c4, H4c6, Hace1, Hacl2, Hadh, Hal, Has3, Haspin, Hbp1, Hbs1l, Hck, Hdac1, Hdac2, Hdac4, Hdac7, Hdac9, Hdlbp, Heca, Hectd3, Heg1, Helz, Hes3, Hes6, Hes7,
Hexb, Hexim1, Hhip, Hic2, Hint3, Hivep1, Hivep2, Hivep3, Hk2, Hk3, Hmces, Hmga2, Hmgb3, Hmgcr, Hmgn2, Hmgn5, Hmx2, Hmx3, Hnrnpd, Hnrnpdl, Hnrnph1, Hnrnpu, Hopx, Hormad2, Hoxa10,
Hoxa3, Hoxa5, Hoxa6, Hoxa7, Hoxa9, Hoxb1, Hoxb13, Hoxb4, Hoxb5, Hoxb6, Hoxc12, Hoxc5, Hoxd11, Hoxd12, Hoxd13, Hoxd3, Hpcal4, Hrh3, Hs3st3b1, Hs6st1, Hs6st2, Hsd17b11, Hsd17b7, Hsd3b5, Hsp90aa1,
Hsp90ab1, Hspa1b, Htr1b, Htt, Hvcn1, Hydin, Ibtk, Ice2, Icmt, Id1, Id2, Idua, Ier3, Ier5l, Ifitm1, Ifitm2, Ifitm3, Ifnab, Ifrd1, Ift25, Ift56, Ift80, Igf1, Igf2bp1, Igf2bp3,
Igfbp2, Igsf21, Ikzf2, Ikzf3, Il10, Il17d, Il17rd, Il20ra, Il23a, Il6st, Impa2, Inava, Ino80, Inpp5k, Inppl1, Rif1, Insm1, Ints6, Invs, Ip6k1, Iqcc, Iqck, Ireb2, Irf2bpl, Irgm1,
Irs1, Irs4, Irx2, Itga1, Itga3, Itgb1, Itgb3, Itgb3bp, Itgb6, Itgb8, Itpk1, Itpka, Itsn1, Ivd, Jade2, Jag1, Jakmip1, Jam2, Jam3, Jarid2, Jkamp, Josd1, Jun, Jund, Kank4,
Kat2b, Kat7, Kcmf1, Kcnab3, Kcnd3, Kcnh1, Kcnmb2, Kcnn2, Kcns3, Kcnt2, Kctd18, Kctd2, Kctd3, Kctd4, Kctd6, Kctd9, Kdm2a, Kdm2b, Kdm3a, Kdm3b, Kdm4b, Kdm4c, Kdm5c, Kdm6b, Khdrbs1,
Kif11, Kif13a, Kif13b, Kif18a, Kif21a, Kif26b, Kif3a, Kif5a, Kifc3, Kirrel2, Kirrel3, Kit, Klf12, Klf2, Klf7, Klf8, Klf9, Klhdc3, Klhdc7a, Klhl15, Klhl21, Klhl32, Klhl34, Klhl5, Mafa,
Kmo, Kmt5b, Kncn, Kpnb1, Krt12, Krt4, Krtap13-1, Krtap5-5, Krtdap, L1td1, L3hypdh, L3mbtl2, Lactb2, Lama5, Lamb1, Lamc2, Lamc3, Lamp3, Lancl2, Larp7, Lasp1, Lats2, Lck, Lcor, Ldhal6b,
Lef1, Lefty1, Lefty2, Lekr1, Lemd1, Letm2, Letmd1, Lgr4, Lhx1, Lima1, Limk1, Lin28a, Lipg, Liph, Lix1, Lmbrd2, Lmo4, Lmx1a, Lnpep, LOC100039968, LOC432723, LOC433182, LOC545253, LOC634428, Lonrf2,
Lpar4, Lpar6, Lpcat4, Lpin3, Lrch4, Lrig3, Lrp10, Lrp2, Lrp8, Lrpap1, Lrrc2, Lrrc34, Lrrc40, Lrrc41, Lrrc42, Lrrc59, Lrriq4, Lrrn2, Lrrtm3, Ltbr, Luc7l3, Lurap1l, Luzp1, Ly6e, Ly6g6c,
Ly86, Lyg1, Lyn, Lyrm1, Lyrm9, Lysmd3, M1ap, Macir, Maco1, Macrod2, Macroh2a2, Mad1l1, Maf, Mafb, Maged2, Magi1, Mak16, Maml1, Man1a, Man2c1, Manea, Map10, Map2k5, Map4k3, Map4k4,
Map7d1, Mapk1ip1, Mapk4, Mapkap1, Ebf3, Mat2b, Matn3, Mavs, Max, Mb21d2, Mbtd1, Mbtps2, Mcat, Mcc, Mcf2, Mcf2l, Mctp2, Mcur1, Mdfic, Mdk, Mea1, Meaf6, Med1, Med11, Mef2c,
Mef2d, Meis1, Meox2, Mepce, Mesd, Mettl15, Mettl6, Mex3a, Mfsd6, Mgat4c, Mgat5, Mgat5b, MGC99845, Mgst3, Mid1ip1, Midn, Mindy2, Mindy3, Mix23, Mknk1, Mlh3, Mllt1, Mllt10, Mllt11, Mllt6,
Mmp11, Mmp14, Mmp23, Mnt, Mnx1, Moap1, Mob4, Mocos, Mog, Mgat2, Morc2a, Morc2b, Mphosph6, Mpzl1, MRG1, Mrgprg, Mrgprx2, Mrm2, Mrpl36, Mrpl45, Mrps30, Mrps9, Mrtfa, Ms4a10, Msh6,
Msln, Mta3, Mtarc2, Mtch2, Mtcl3, Mtfr1, Mthfd1l, Mthfd2l, Mthfr, Mtrf1l, Mtss1, Mtus1, Mtus2, Mtx2, Muc1, Mup4, Mxd4, Mybl1, Mybl2, Mybph, Mycbp, Mycl, Mycn, Myef2, Myf5,
Myl6, Mynn, Myo18a, Myo1b, Myo1e, Myo1c, Myoc, Mzt1, N4bp2, Nab2, Nacc2, Naif1, NAME, Nanog, Nap1l1, Nbr1, Ncam1, Ncapd3, Ncaph, Ncbp3, Ncoa5, Ncor2, Ndc1, Ndel1, Ndufaf3, Ndufb3,
Ndufs1, Ndufs6, Ndufs7, Nedd4l, Nefl, Nek2, Neurod1, Neurog1, Nrf1, Nfe2l1, Nfe2l2, Nfia, Nfib, Nfkbia, Nfkbil1, Nfrkb, Nfyc, Nhsl1, Nhsl3, Nid2, Nipal1, Nkain3, Nkain4, Nkiras2, Nkx1-2, Nkx2-1,
Nkx2-2, Nkx2-9, Nle1, Nlrp9c, Nmt2, Nmu, Nnt, Nodal, Myc, Nol9, Nolc1, Nop56, Notch1, Notum, Npas3, Npepps, Nptx2, Npy6r, Nqo2, Nr0b1, Nr4a2, Tec, Nr4a3, Nr6a1, Nrap, Nrarp,
Nrip1, Nrsn1, Nrxn2, Nsd3, Nsf, Nsmaf, Nsun2, Nsun3, Nt5c2, Nt5c3, Nt5e, Ntn1, Ntng1, Ntrk2, Nub1, Nucks1, Nudt1, Nudt3, Nudt5, Nudt7, Nufip2, Nup153, Nup35, Nutm1, Nxph3,
Nyap1, Oacyl, Ogt, Olfml2a, Olig1, Olig2, Olig3, Oma1, Onecut1, Onecut2, Id3, Or2b11, Or2l5, Or4k36, Or51a6, Or51a7, Or52m1, Or6b9, Or6f2, Or7g20, Or8b36, Or8b47, Or8d4, Or8g28, ORF61,
Osbpl3, Osbpl6, Osr2, Ostf1, Otop1, Otud7a, Otud7b, Otx1, Otx2, Ovol2, P2rx2, P2ry12, Pakap, Pals1, Pan2, Pank4, Panx3, Papss1, Paqr7, Pard3, Parp1, Parp14, Parp6, Pate4, Patj,
Patz1, Pax2, Pax6, Pax7, Pax9, Pbk, Pcbp1, Pcdh8, Pcdhga9, Pcdhgb5, Pcdhgc5, Pcnx4, Pcolce2, Pcsk1n, Pcyt1b, Pde12, Pde1a, Pde8a, Pde8b, Pdgfa, Pdgfc, Pdgfrb, Pdhb, Pdik1l, Pdlim1,
Pdlim5, Pdpn, Pds5a, Pdyn, Peak1, Pecam1, Pef1, Peg10, Pex14, Pex3, Pfn1, Pgap6, Pgghg, Pgk1, Pgls, Pgm3, Pgrmc1, Phactr1, Phc1, Phf13, Phf23, Phip, Phlda1, Phox2b, Phtf2,
Pias1, Pid1, Pigp, Pih1d2, Pik3c2b, Pim1, Pim2, Pipox, Pirt, Pitpnc1, Pitpnm2, Pitx2, Pkia, Pkn2, Pknox1, Pla2g10, Pla2g2a, Pla2g5, Plcd3, Plcg2, Pld4, Plekha1, Plekha7, Plekhg3, Plekhg5,
Plin2, Plin3, Pllp, Plp2, Plpp3, Plpp4, Plscr1, Plxna2, Pm20d2, Pmpcb, Pofut4, Poldip2, Polr2a, Polr2e, Polr2m, Porcn, Pot1b, Pou2f1, Pou2f3, Pou3f2, Pou5f1, Pou6f1, Ppa1, Ppargc1b, Ppcs,
Pphln1, Ppig, Ppp1r15b, Ppp1r16a, Ppp1r9a, Ppp2r3c, Ppp2r5c, Ppp2r5e, Ppp3ca, Ppp3r1, Ppp6r3, Ppt1, Prdm14, Prdm16, Prdm2, Prdx1, Prepl, Prkaa2, Prkab2, Prkca, Prkcq, Pkd2, Prkn, Rax, Prmt8,
Proca1, Proser1, Prox1, Prox2, Prr15l, Prrc2a, Prrc2b, Prrg4, Prrx1, Prss30, Prss50, Psd3, Psma3, Psmb1, Psmc5, Ptch1, Pten, Ptgr2, Ptgs1, Ptk7, Ptma, Ptms, Ptp4a1, Ptpn12, Ptpn18,
Ptpn3, Ptprd, Ptprf, Ptprk, Ptprn, Ptprs, Ptprt, Pttg1ip, Pura, Qki, Qrsl1, R3hcc1l, Rab11fip4, Rab23, Rab29, Rab2b, Rab34, Rab38, Rab4a, Rabgap1l, Racgap1, Rad21, Radil, Rai14, Rai2,
Ralgps2, Rap1b, Rapgef1, Rapgef5, Rara, Rarg, Rars1, Rasal2, Rasgrf2, Rassf1, Rbbp5, Rbbp7, Rbl1, Rbm14, Rbm17, Rbmxl1, Rbpj, Rcn1, Rcan1, Rcbtb1, Rcc2, Rcor1, Reep1, Reep3, Rel, Renbp,
Rest, Rev3l, Rexo4, Rfc5, Rffl, Rfx4, Rgma, Rgmb, Rgp1, Rgs12, Rgs20, Rhbdd3, Rhd, Rheb, Rhobtb2, Rhof, Rhpn2, Ric8b, Rigi, Ripk4, Ripply1, Rlim, Rnase12, Rnd3, Rnf10,
Rnf103, Rnf135, Rnf139, Rnf144a, Rnf168, Rnf182, Rnf220, Rnf32, Snurf, Rock1, Rock2, Ror1, Rpap1, Rpe, Rpia, Rpl13, Rpl22l1, Rpl23a, Rpl3, Rpl36al, Rprm, Rps15a, Rps19, Rps24, Rps26,
Rptor, Rspo1, Rspo4, Rtn1, Rtn4, Rtn4ip1, Rtp4, Runx2, Rusc2, Rxfp2, Rybp, Sacs, Sall3, Sall4, Samd12, Samm50, Samtor, Sapcd1, Sash1, Satb1, Satb2, Saxo6, Sbno2, Scaf4, Scamp1,
Scamp4, Scarb2, Scd1, Scd2, Scgb3a1, Scgn, Schip1, Scn1a, Scn3a, Scn9a, Scnn1a, Scube3, Scyl1, Sdha, Sdhb, Sdhd, Sdr16c5, Tdh, Secisbp2, Sel1l2, Sema3c, Sema3d, Sema3e, Sema4b, Sema5b,
Sema6c, Sema6d, Sephs1, Serf1, Spic, Sertad2, Sesn1, Sesn3, Set, Setd5, Sez6, Sfrp1, Sftpd, Sfxn1, Sgk1, Sgms1, Sgo1, Spp1, Sh3gl1, Sh3kbp1, Shf, Shisa2, Shld2, Shroom3, Siglecf,
Sipa1l1, Sirpa, Six2, Ska1, Skap2, Skida1, Skil, Slain1, Slc12a6, Slc12a8, Slc15a1, Slc16a2, Slc16a6, Slc19a3, Slc1a2, Slc1a5, Slc22a7, Slc23a2, Slc25a21, Slc25a25, Slc25a36, Slc25a40, Slc25a51, Slc25a53, Slc29a1,
Slc35a2, Slc35b4, Slc35d3, Slc35e2, Slc37a1, Slc38a4, Slc39a10, Slc39a14, Slc39a3, Slc3a2, Slc43a1, Slc44a3, Slc44a4, Slc45a4, Slc46a3, Slc4a11, Slc4a1ap, Slc52a3, Slc5a1, Slc5a11, Slc67a2, Slc6a14, Slc6a15, Slc6a4, Slc6a9,
Slc7a3, Slc7a5, Slc7a7, Slc8b1, Slc9a2, Slc9a8, Slc9a9, Slco2a1, Slco5a1, Smad7, Smarca2, Smarcal1, Smarcd1, Smarcd2, Smarce1, Smc4, Smc6, Smg7, Smim15, Sms, Smtnl2, Snai1, Snap25, Snapc3, Snrk,
Snrpn, Snx17, Sobp, Socs2, Socs3, Socs7, Sox11, Sox12, Sox2, Sox6, Sox7, Sox9, Sp1, Sp3, Sp8, Sp9, Spaca5, Spaca6, Spag9, Sparc, Spata31, Spats1, Spc24, Specc1, Spen,
Spin1, Spire1, Spred1, Spred2, Spry2, Spry4, Sptbn1, Src, Srcin1, Srd5a1, Add1, Srgap1, Srgap3, Sri, Srm, Srp14, Srp68, Srrm2, Srrm4, Srsf1, Srsf10, Srsf11, Ssbp3, Ssh2, St7,
Stac2, Stag1, Stag2, Stat4, Steap2, Stk17b, Stk38l, Stk39, Stk40, Stmn1, Stmn2, Stx16, Stxbp4, Styxl2, Sulf2, Sumo2, Supt7l, Susd6, Swt1, Syne2, Syngr1, Sypl2, Syt10, Syt11, Syt14,
Sytl1, Taf12, Taf4, Taf8, Tagln3, Tal1, Tal2, Tank, Tas1r1, Tbc1d1, Tbc1d13, Tbc1d24, Tbc1d9, Tbcd, Tbl1x, Tbl1xr1, Tbp, Tbx4, Tcaf1, Tcam1, Tcea1, Tcea3, Tcf25, Tcf3, Tcf4,
Tcf7, Tcim, Tcl1, Tead1, Tecrl, Tefm, Tenm4, Tent2, Polk, Tex264, Tex9, Tfap2a, Tfap2c, Tfcp2l1, Tfe3, Tfrc, Tgif1, Tgif2, Tgm2, Tgm3, Tha1, Thap2, Thbs2, Thra, Thrb,
Thsd1, Thumpd3, Ticam2, Timd4, Tiparp, Tktl2, Tle4, Tll2, Tln1, Tlnrd1, Tlx1, Tm2d3, Tma16, Tmc5, Tmeff1, Tmem100, Tmem106a, Tmem125, Tmem131, Tmem131l, Tmem140, Tmem198, Tmem198b, Tmem229a, Tmem229b,
Tmem232, Tmem253, Tmem39a, Tmem39b, Tmem51, Tmem60, Tmem63a, Tmem69, Tmem87b, Tmem98, Tmod3, Tmprss11g, Tmsb10, Tnfaip6, Tnfaip8, Tnfrsf19, Tnip1, Tnk2, Tnrc6b, Tnrc6c, Tns3, Tomm40l, Tor1b, Tpbg, Tpd52,
Tpk1, TPTE2, Traf3ip2, Traf4, Trappc3, Trerf1, Trh, Trib2, Trib3, Tril, Trim24, Trim27, Trim31, Trim36, Trim40, Trim62, Trim71, Trim8, Trit1, Trmt1l, Trp53, Trp53bp1, Trp53inp1, Trp53inp2, Trp73,
Trpm7, Tsc2, Tsc22d4, Tshz2, Tspan12, Tspan13, Tspan15, Tspan6, Tspo, Tssk3, Ttc17, Ttc3, Ttc39b, Ttc39c, Ttc9, Ttf1, Ttll4, Ttn, Ttyh1, Tubb2b, Tvp23b, Twsg1, Txlng, Txn1, Txndc12,
Tyr, Tyro3, Ubb, Ube2b, Ube2i, Ube2o, Ube3c, Ubl3, Ubr5, Ubr7, Ubtf, Uchl1, Uck2, Ufm1, Ugt8a, Uhrf2, Unc119, Unc45b, Unc5b, Upp1, Uprt, Uqcc2, Uqcrh, Urgcp, Urm1,
Usp1, Usp13, Usp43, Usp44, Usp48, Usp49, Utf1, Utp14b, Utp18, Utrn, Vamp1, Vav3, Vcan, Vdac1, Vegfc, Vezf1, Vgll1, Vit, Vps26b, Vps51, Vps8, Wapl, Wdr11, Wdr44, Wdr82,
Wee1, Wnt3a, Wnt8a, Wrap53, Wrap73, Wsb1, Wwtr1, Xirp2, Xkr9, Xpo1, Xpo4, Xrn2, Yars2, Ybx1, Yju2, Ypel2, Ywhaq, Zbp1, Zbtb1, Zbtb16, Zbtb18, Zbtb25, Zbtb33, Zbtb34, Zbtb37,
Zbtb38, Zbtb39, Zbtb40, Zbtb45, Zc3h6, Zc3h7a, Zc3hav1, Zcchc13, Zcchc7, Zcchc8, Zcchc9, Zcrb1, Zcwpw1, Zdhhc14, Zdhhc20, Zdhhc4, Zeb1, Zeb2, Zer1, Zfas1, Zfc3h1, Zfhx3, Zfhx4, Zfp13, Zfp160,
Zfp182, Zfp219, Zfp263, Zfp27, Zfp280c, Zfp296, Zfp3, Zfp316, Zfp36l1, Zfp395, Zfp42, Zfp428, Zfp46, Zfp462, Zfp469, Zfp52, Zfp532, Zfp568, Zfp57, Zfp608, Zfp62, Zfp64, Zfp689, Zfp69, Zfp692,
Zfp750, Zfp759, Zfp763, Zfp819, Zfp85, Zfp946, Zfpl1, Zfr, Zfr2, Zfyve1, Zic2, Zic3, Zic5, Zkscan17, Zmat3, Zmiz1, Zmynd12, Zmynd15, Zmynd8, Zpbp, Zpbp2, Sp2, Zscan10, Zscan2, Zw10,
Zwint, Zyg11b, Zzz3

Set: CHiP POU5F1-18347094
Study: PMID:18347094
